# neuroblast migration

Organism: Canis lupus familiaris
Source: Gene Ontology annotations
Aspect: biological process
Evidence codes: IEA electronic annotation

The orderly movement of a neuroblast from one site to another, often during the development of a multicellular organism or multicellular structure. A neuroblast is any cell that will divide and give rise to a neuron.

Genes annotated directly (1):
- SIX3 (SIX homeobox 3): involved in, IEA

Identifier: GO:0097402
Parent terms: is a cell migration
